Gene list: Autosomal dominant optic atrophy and cataract ORPHA:67036
Species: Homo sapiens
Database: Enrichr library Orphanet Augmented 2021
Set type: genes associated with a disease
Resource: http://www.orphadata.org/

Genes (101):
- AC073065
- AC141586
- AC156455
- ADGRD2 (adhesion G protein-coupled receptor D2)
- AP1M1 (adaptor related protein complex 1 subunit mu 1)
- AP5S1 (adaptor related protein complex 5 subunit sigma 1)
- ASB18 (ankyrin repeat and SOCS box containing 18)
- ASB6 (ankyrin repeat and SOCS box containing 6)
- BLOC1S3 (biogenesis of lysosomal organelles complex 1 subunit 3)
- C12orf43 (chromosome 12 open reading frame 43)
- C15orf40 (chromosome 15 open reading frame 40)
- C19orf25 (chromosome 19 open reading frame 25)
- C2orf92 (chromosome 2 open reading frame 92)
- C4orf36 (chromosome 4 open reading frame 36)
- CCDC200 (coiled-coil domain containing 200)
- CEACAM22P (CEA cell adhesion molecule 22, pseudogene)
- CHST12 (carbohydrate sulfotransferase 12)
- CICP27 (capicua transcriptional repressor pseudogene 27)
- CRCP (CGRP receptor component)
- CRX (cone-rod homeobox)
- DUSP28 (dual specificity phosphatase 28)
- EXOSC6 (exosome component 6)
- FAAP24 (FA core complex associated protein 24)
- FBXL12 (F-box and leucine rich repeat protein 12)
- FBXL18 (F-box and leucine rich repeat protein 18)
- FEM1A (fem-1 homolog A)
- FKRP (fukutin related protein)
- GATC (glutamyl-tRNA amidotransferase subunit C)
- GATD1 (glutamine amidotransferase class 1 domain containing 1)
- GFOD2 (Gfo/Idh/MocA-like oxidoreductase domain containing 2)
- GOSR1 (golgi SNAP receptor complex member 1)
- GPN2 (GPN-loop GTPase 2)
- GPR157 (G protein-coupled receptor 157)
- HSD17B1 (hydroxysteroid 17-beta dehydrogenase 1)
- IBA57 (iron-sulfur cluster assembly factor IBA57)
- INO80C (INO80 complex subunit C)
- IRGQ (immunity related GTPase Q)
- KCNA7 (potassium voltage-gated channel subfamily A member 7)
- KCNG4 (potassium voltage-gated channel modifier subfamily G member 4)
- KCNJ14 (potassium inwardly rectifying channel subfamily J member 14)
- KIR3DX1 (killer cell immunoglobulin like receptor, three Ig domains X1 (pseudogene))
- KLHL21 (kelch like family member 21)
- KLHL36 (kelch like family member 36)
- LRRC57 (leucine rich repeat containing 57)
- LY6G5B (lymphocyte antigen 6 family member G5B)
- MAFG (MAF bZIP transcription factor G)
- MAVS (mitochondrial antiviral signaling protein)
- MED9 (mediator complex subunit 9)
- MMACHC (metabolism of cobalamin associated C)
- MOCS3 (molybdenum cofactor synthesis 3)
- MRI1 (methylthioribose-1-phosphate isomerase 1)
- MRPS17P1 (mitochondrial ribosomal protein S17 pseudogene 1)
- NFKBIB (NFKB inhibitor beta)
- NMNAT1 (nicotinamide nucleotide adenylyltransferase 1)
- NSUN4 (NOP2/Sun RNA methyltransferase 4)
- OPA3 (outer mitochondrial membrane lipid metabolism regulator OPA3)
- PCDHB1 (protocadherin beta 1)
- PEX26 (peroxisomal biogenesis factor 26)
- PGBD4 (piggyBac transposable element derived 4)
- PGPEP1 (pyroglutamyl-peptidase I)
- PLA2G2C (phospholipase A2 group IIC)
- PPP5D1P (PPP5 tetratricopeptide repeat domain containing 1, pseudogene)
- PROSER3 (proline and serine rich 3)
- PSPN (persephin)
- PTCD1 (pentatricopeptide repeat domain 1)
- RBM22P2 (RNA binding motif protein 22 pseudogene 2)
- RDH13 (retinol dehydrogenase 13)
- RPP14 (ribonuclease P/MRP subunit p14)
- SCAND2P (SCAN domain containing 2 pseudogene)
- SH2D6 (SH2 domain containing 6)
- SLC25A34 (solute carrier family 25 member 34)
- SLC25A44 (solute carrier family 25 member 44)
- SLC35E1 (solute carrier family 35 member E1)
- SLC35E3 (solute carrier family 35 member E3)
- SLC38A7 (solute carrier family 38 member 7)
- SMIM12 (small integral membrane protein 12)
- SPACA6 (sperm acrosome associated 6)
- ST3GAL2 (ST3 beta-galactoside alpha-2,3-sialyltransferase 2)
- STOML1 (stomatin like 1)
- SURF6 (surfeit 6)
- TAF8 (TATA-box binding protein associated factor 8)
- TCEANC2 (transcription elongation factor A N-terminal and central domain containing 2)
- TCF23 (transcription factor 23)
- TIPE1 (TNF alpha induced protein 8 like 1)
- TMEM192 (transmembrane protein 192)
- TRIM56 (tripartite motif containing 56)
- TRIM72 (tripartite motif containing 72)
- TSLIG3C (tRNA splicing ligase complex subunit 3C)
- TSPAN10 (tetraspanin 10)
- VPS4A (vacuolar protein sorting 4 homolog A)
- WDR55 (WD repeat domain 55)
- WIPF2 (WAS/WASL interacting protein family member 2)
- YWHAQP5 (YWHAQ pseudogene 5)
- ZC3H10 (zinc finger CCCH-type containing 10)
- ZDHHC24 (zDHHC palmitoyltransferase 24)
- ZNF500 (zinc finger protein 500)
- ZNF556 (zinc finger protein 556)
- ZNF576 (zinc finger protein 576)
- ZNF8 (zinc finger protein 8)
- ZNF843 (zinc finger protein 843)
- ZSCAN22 (zinc finger and SCAN domain containing 22)
